Organism: Homo sapiens
Source: Harmonizome dataset GeneSigDB Published Gene Signatures
Set type: PubMedID
Association: gene-PubMedID associations by PubMedID of publication reporting gene signature
Measurement: association by data aggregation

Genes (50):
- ANK1 (ankyrin 1)
- APRT (adenine phosphoribosyltransferase)
- ARHGDIB (Rho GDP dissociation inhibitor beta)
- BAD (BCL2 associated agonist of cell death)
- BMP4 (bone morphogenetic protein 4)
- BMP6 (bone morphogenetic protein 6)
- BSG (basigin (Ok blood group))
- CASP9 (caspase 9)
- CAV2 (caveolin 2)
- CCN2 (cellular communication network factor 2)
- CD36 (CD36 molecule (CD36 blood group))
- CD8B (CD8 subunit beta)
- CD9 (CD9 molecule)
- CDKN2C (cyclin dependent kinase inhibitor 2C)
- CGB5 (chorionic gonadotropin subunit beta 5)
- COL11A2 (collagen type XI alpha 2 chain)
- COL1A2 (collagen type I alpha 2 chain)
- EFNB3 (ephrin B3)
- FASTK (Fas activated serine/threonine kinase)
- FBN2 (fibrillin 2)
- FOS (Fos proto-oncogene, AP-1 transcription factor subunit)
- FOSB (FosB proto-oncogene, AP-1 transcription factor subunit)
- GLRX (glutaredoxin)
- HBEGF (heparin binding EGF like growth factor)
- HLA-A (major histocompatibility complex, class I, A)
- IGFBP2 (insulin like growth factor binding protein 2)
- ITGA3 (integrin subunit alpha 3)
- ITGA7 (integrin subunit alpha 7)
- JUNB (JunB proto-oncogene, AP-1 transcription factor subunit)
- JUP (junction plakoglobin)
- KRT14 (keratin 14)
- KRT19 (keratin 19)
- KRT7 (keratin 7)
- LUM (lumican)
- MMP11 (matrix metallopeptidase 11)
- MMP13 (matrix metallopeptidase 13)
- MMP19 (matrix metallopeptidase 19)
- NGFR (nerve growth factor receptor)
- PDGFRB (platelet derived growth factor receptor beta)
- PLA2G6 (phospholipase A2 group VI)
- QSOX1 (quiescin sulfhydryl oxidase 1)
- RHOG (ras homolog family member G)
- SIVA1 (SIVA1 apoptosis inducing factor)
- SOD3 (superoxide dismutase 3)
- TGFB1 (transforming growth factor beta 1)
- TIMP2 (TIMP metallopeptidase inhibitor 2)
- TIMP3 (TIMP metallopeptidase inhibitor 3)
- TP53I11 (tumor protein p53 inducible protein 11)
- TRIP6 (thyroid hormone receptor interactor 6)
- VEGFC (vascular endothelial growth factor C)

Gene set: 15452378-Table2
Study: PMID:15452378
Link: http://genesigdb.org/genesigdb/signaturedetail.jsp?signatureId=15452378-Table2
